# GO0030098 lymphocyte differentiation

Organism: Mus musculus
Source: miEAA, miRWalk GO mature

microRNAs (10):
mmu-miR-124-3p mmu-miR-125b-5p mmu-miR-126a-3p mmu-miR-126a-5p mmu-miR-155-5p mmu-miR-30e-5p mmu-miR-324-3p mmu-miR-34b-5p mmu-miR-468-3p mmu-miR-9-5p
